Transcription factor: ZFP28 (ZFP28 zinc finger protein)
Species: Homo sapiens
Database: ChEA3 tissue library, ovary
Content: genes co-expressed with the factor in samples of this tissue

Co-expressed genes (300):
FAM217A, MTCYBP22, C17orf78, OR1S1, BPIFB9P, FRG2KP, RP11-700P18.2, SLC5A11, NAPB, VPS35P1, CTC-448F2.6, HSPD1P5, OR11I1P, RP11-32B5.2, OR13A1, RP4-734P14.4, RNASE3, PRAMEF32P, MAGEB6, RP11-602M11.4, PSMC1P7, CDNF, MICD, CTC-344H19.6, CEACAMP4,
RP11-93H10.1, CD46P1, AC004076.7, RP11-48L13.1, NUCLEOLINP2, GLULP5, OR2A3P, VDAC1P4, CCNJP1, SPDYE12, WIZP1, RSU1P2, RP11-344P13.3, RP3-355L5.3, AQP4, TGIF1P1, SIGLEC6, RP11-281O15.7, ASS1P10, FUT5, RPS2P45, SLC2A14, ADAM3B, RP11-1110J8.1, ZNF727,
MTCO1P46, RP11-335E14.1, REXO1L3P, RP11-162A12.3, SHMT1P1, RPL14P5, RBMXL2, HMGN2P28, RP11-473P24.2, CTD-2331H12.5, RPS12P27, GOLGA8Q, RP11-615I2.3, GAPDHP52, RPL7P40, FAM86JP, CTD-2285G11.1, RP11-540B6.2, HTR1DP1, RP11-511I11.2, KLF12, RPRD1B, RPS2P4, KB-67B5.12, PRSS37,
TRBV7-7, CCDC158, IFNA6, CRYBA1, KLRC4, KLHL34, MS4A15, TMCC1P1, RP5-882O7.4, TRBV25-1, OR6A2, SCN7A, RPL21P41, XXBAC-B33L19.15, AC003080.4, OR2M7, PHB1P4, RP11-286H14.4, REXO1L10P, GRPR, ACTG1P17, AC098614.2, PPP2R5E, GYG1P1, PIWIL2,
GS1-388B5.1, KRT18P62, HNRNPA1P5, ZNF417, NCBP1, FEM1AP2, ZDHHC4P1, VPS26C, CTD-2544L4.1, CTD-2302E22.1, RP11-501C14.7, RP11-10F11.3, RP11-584P21.4, OR5H8, PDZD9, BOLA2P1, SUMO2P6, WHAMM, STPG4, OR51L1, OR13I1P, AC003989.4, CTD-3105H18.16, RP11-207F8.1, RP11-809H16.3,
NDST3, ART4, RP11-6L6.2, ZNF134, RP11-573M3.3, TIMM21, GSTCD, TMCO2, AC009948.7, RP11-497H16.8, KIR2DS4, MTCYBP16, FAM9B, CHRM3, CTD-2375G15.1, NPM1P11, ZNF569, VN1R87P, PARVA, CFAP161, AC073551.1, RGS17P1, PARP4P1, WASHC2EP, RP11-747H7.1,
PARN, RP4-816N1.8, CTC-457E21.5, AC124944.4, GPR156, IFT88, RP11-420K14.1, CAV1, SPATA31E3P, LAMTOR3P2, RP11-570J4.1, USF3, MTAPP2, AC078899.1, MAMDC2, CTC-457E21.4, RP11-562I5.1, LRRC37A7P, PRKAG3, XPOTP1, ZNF723, ZNF735, ZNF101P2, FBXO30, ECPAS,
RP11-365F18.6, TSPYL6, RP11-328P23.3, KRT17P2, SPINT3, AC004980.7, RFXAP, R3HDML, ASB9, MFRP, HNRNPA1P74, PCF11, TCF12, PFN2, CTAGE3P, ZNF280A, TMEM168, VN1R93P, RPS26P3, BIN2, TSTD2, ZNF350, IGF2BP2, AMACR, RP11-430C7.2,
RP13-210D15.8, HNRNPA1P51, OR4F13P, CTD-2311B13.10, ZSCAN22, UBE3B, PPP1R2P4, ALLC, USP47, PLSCR4, TOGARAM1, SESTD1, AGTPBP1, ZNF542P, LIN54, COPS8P3, HCG27, RBM22P3, NBPF26, RNF6, VN1R84P, CTD-2192J16.22, MACO1, BLTP3B, SLC39A9,
TCEAL7, AC005086.1, OR11H2, ZKSCAN2, SLC25A36P1, KTN1, RP11-49C9.2, CSTF2T, AQP6, ZIK1, GTF2H3, PRR15, RP11-356C4.6, WFDC12, TSHB, ZNF582, RP11-385D13.1, ZNF729, RP3-369A17.2, ZNF202, ZNF253, IGIP, SSC5D, DHRS4L1, BMS1P17,
ZDBF2, DST, UBQLN1, OR1S2, LRRC23, FAM114A2, MYO18A, SLU7, POTEI, ATG16L1, MIP, RP11-288K12.1, HOMER1, UBTFL8, ITGB1BP2, RP11-597D13.7, IBTK, SMIM17, SH3GL1P1, ZNF25, OPRM1, OR11H1, ZNF610, ZNF708, FBXL13,
RP11-340I6.11, MTCO2P12, OTOGL, ZNF100, ZNF311, RP11-618P17.4, RP11-665E10.1, INVS, CRIPTO3, ZNF84, HCFC2, RP11-56P9.10, DGKI, PAPOLA, SMCO2, ZNF23, CTD-2561J22.3, SUPT20H, ZFP3, RPSAP44, AC008268.2, VN1R88P, ZC3H7A, CATSPER3, MROH7-TTC4
